Organism: Mus musculus
Source: Alliance of Genome Resources disease annotations
Evidence codes: IEA electronic annotation

Associated genes (1):
- Irf2bp2 (interferon regulatory factor 2 binding protein 2): implicated via orthology, IEA based on IRF2BP2 (Hsa)

Disease: common variable immunodeficiency 14
A common variable immunodeficiency that has material basis in heterozygous mutation in the IRF2BP2 gene on chromosome 1q42.
Identifier: DOID:0081156
Synonyms: CVID14; IRF2BP2-RELATED CONDITION
Parent terms: is a autosomal dominant disease; is a common variable immunodeficiency
